Set: GOBP_RESPIRATORY_CHAIN_COMPLEX_IV_ASSEMBLY
Species: Mus musculus
Database: MSigDB 2026.2.Mm, GO biological process
Description: respiratory chain complex IV assembly
Exact source: GO:0008535

Members (34):
Bcs1l Cep89 Cmc1 Coa3 Coa4 Coa5 Coa6 Coa7 Coa8 Cox10 Cox11 Cox14 Cox16 Cox17 Cox18 Cox19 Cox20 Cox6b2 Fastkd3 mt-Co3 Pet100 Pet117 Pnkd Sco1 Sco2
Slc25a46 Smim20 Stmp1 Surf1 Taco1 Timm21 Tmem223 Uqcc5 Uqcc6
